NKX2-1 human tf ARCHS4 coexpression
Homo sapiens, Enrichr library ARCHS4 TFs Coexp

Set type: genes whose expression correlates most with the named gene across public RNA-seq samples
Resource: http://amp.pharm.mssm.edu/archs4

Genes (299):
AAK1, ABCA3, ABCC13, AC018442.1, AC124312.1, AC243734.1, ACADL, ADAMTS7P3, ADGRF5, AFF2, AGER, AL672296.1, ALDH2, ANKRD13C, ANKRD46, API5, AQP1, ARL4D, ARL6IP1P2, ARL6IP1P3, ARMCX3, ARMH4, ARX, ASCL1, ATF7IP,
ATP11A, ATP13A4, AZIN1, BTF3L4, C11orf71, C16orf89, C17orf100, C18orf32, C1orf116, C4BPA, C9orf85, CACNA2D2, CBX5, CCDC77, CCNJ, CEP164P1, CEP95, CHD7, CHSY3, CLCA3P, CLDN18, CLIC5, CNN3, CNOT7, CNOT9,
COL4A3, COL4A4, CPM, CRB1, CRMP1, CRTAC1, CRYBG3, CRYZL1, CTD-2015B23.2, CTD-2182N23.1, CTD-2537I9.19, CTSH, CYP2B7P, CYP4B1, CYP4F11, DAAM1, DCAKD, DDAH1, DDX5, DHDDS, DLL1, DLX1, DLX2, DLX5, DLX6,
DNAAF2, DNAJA2, DNMT3A, DPYSL2, DPYSL5, DUOX1, DUOXA1, EFCAB7, ELAVL4, ELOA2, ELOA3BP, EMP2, ENAH, ENTREP1, EPAS1, EPB41L5, FAM13C, FARP1, FBXO11, FBXW11, FMO2, FNBP1L, FOXE1, FOXG1, FTLP6,
GAD1, GALNTL5, GALNTL6, GAPDHP52, GDAP1, GGT3P, GGTLC1, GPR153, GPR78, GPRASP3P1, GRIK3, GSTA4, GSX2, H2BW2, HACL2, HDAC2, HDAC9, HSDL1, IFT81, IGLV7-46, IMP4, ING1, INPP5J, IQCF3, IYD,
JPT1, KCNJ16, KCTD1, KLHL13, KLHL7, LAMP3, LCORL, LHX6, LHX8, LIN7C, LMO7, LPCAT1, LSM1, LUC7L, MACROH2A2, MAGED1, MAGED4, MAGED4B, MAGEL2, MAP2, MAPK1IP1L, MARCHF6, MBIP, MLLT11, MON2,
MS4A15, MSANTD4, MTRNR2L12, N4BP2, NALCN, NAPSA, NDNF, NDUFA5, NECAP1P2, NHSL1, NOL4, NPNT, NREP, NRXN3, NSL1, NTM, NTRK1, NUMBL, NXPH1, ODF2L, OR6W1P, PA2G4P1, PAK6, PAPOLG, PAX8,
PCDHB2, PDE1A, PDS5B, PEX1, PGAP1, PIK3R3, PJA1, PKHD1L1, PLA2G4F, PLEKHA1, PLS3, PNMA1, POU3F4, PRKCZ, PRSS55, PTBP2, PTPRB, RADX, RCN2, RECQL5, REEP3, RFTN1P1, RGL3, RHOBTB2, RNF103,
RO60, ROS1, RP1-152L7.5, RP1-168P16.3, RP11-1018J11.1, RP11-17M15.2, RP11-329A14.1, RP11-330C7.3, RP11-533K9.3, RP11-624D20.1, RP11-768G7.1, RP11-77K12.7, RP11-841C19.1, RP11-91P24.3, RP3-449O17.1, RP5-966M1.7, RTKN2, RTN3, RUFY3, SCNN1A, SFTA2, SFTPA1, SFTPA2, SFTPB, SFTPC,
SFTPD, SGCE, SHH, SLC22A31, SLC25A29, SLC26A4, SLC26A7, SLC26A9, SLC34A2, SLC4A5, SLCO2A1, SMARCA5, SNRPEP10, SOX11, SOX4, SOX6, SP2, SP9, SPRING1, SRP9, SRSF5, SSXP10, ST18, STMN1, STRADB,
SUSD2, TAGLN3, TBC1D23, TBCK, TCAF1P1, TCIM, TG, THRAP3, TIA1, TIAL1, TIMM17A, TMEM100, TMEM125, TMEM131L, TNS1, TPO, TRA2A, TRIM33, TRIM36, TRO, TSHR, TSPAN13, TUBB2BP1, TUBB3, U2SURP,
UBXN7, UNC13B, UPF3B, VEGFD, VPS26A, WHRN, WNT3A, WSB1, XKR3, YWHAQ, ZC3H4, ZIK1P1, ZNF138, ZNF254, ZNF300, ZNF57, ZNF577, ZNF606, ZNF670-ZNF695, ZNF708, ZNF737, ZNF770, ZNF791, ZNF91
